Organism: Homo sapiens
Source: Harmonizome dataset GO Biological Process Annotations 2015
Set type: biological process

Genes (91):
TBC1D5 SYNJ2BP CD47 HNRNPK ANKFY1 ANGPT1 GATA2 MERTK MBL2 PYCARD BCR SPACA3 GH1 TUB TULP1 NEDD4L RAB21 MAGI2 ADD1 CBL TNF CD63 MFGE8 ACTN4 ITGAV
VPS28 CAMK1D CAV3 ITGA2 PTX3 CBLL1 PPT1 CD14 NTF3 VTN SYNJ1 FCER1G GAS6 SGIP1 NLGN1 PCSK9 WNT3A RAB27A TSPAN1 CCL21 AHSG DRD2 SFTPD DAB2 ATAD1
VEGFA AXL ITGB1 CALY LMAN2 WASL AZU1 SNCA SELE ABR SERPINE1 C2 DOCK2 ABCA7 BICD1 ARRB2 CLIP3 SCYL2 SLC11A1 PPARG NOD2 CALR SFRP4 TOR1A APOA5
C3 GPC3 NCKAP1L MIB1 F2RL1 PICK1 IL1B ARRB1 GREM1 HIP1 LDLRAP1 BIN1 CCL2 CCL19 CD36 AHI1

Gene set: positive regulation of endocytosis
Any process that activates or increases the frequency, rate or extent of endocytosis. (Gene Ontology, GO_0045807)
Link: http://amigo.geneontology.org/amigo/term/GO:0045807
